Organism: Homo sapiens
Source: miEAA, GO Annotations indirect mature

microRNAs (304):
hsa-let-7c-5p, hsa-miR-103a-2-5p, hsa-miR-106b-5p, hsa-miR-10a-5p, hsa-miR-10b-5p, hsa-miR-122-5p, hsa-miR-1234-3p, hsa-miR-124-3p, hsa-miR-1247-3p, hsa-miR-1257, hsa-miR-1268a, hsa-miR-1268b, hsa-miR-1273h-5p, hsa-miR-1278, hsa-miR-129-1-3p, hsa-miR-129-2-3p, hsa-miR-129-5p, hsa-miR-1297, hsa-miR-1304-3p, hsa-miR-1306-5p, hsa-miR-140-3p, hsa-miR-141-5p, hsa-miR-143-5p, hsa-miR-1468-3p, hsa-miR-149-3p,
hsa-miR-150-5p, hsa-miR-153-3p, hsa-miR-17-5p, hsa-miR-182-5p, hsa-miR-1827, hsa-miR-186-3p, hsa-miR-188-5p, hsa-miR-1910-3p, hsa-miR-1915-3p, hsa-miR-197-3p, hsa-miR-204-3p, hsa-miR-204-5p, hsa-miR-20a-5p, hsa-miR-20b-3p, hsa-miR-20b-5p, hsa-miR-211-5p, hsa-miR-2114-5p, hsa-miR-214-5p, hsa-miR-218-5p, hsa-miR-219b-5p, hsa-miR-2392, hsa-miR-24-3p, hsa-miR-2467-3p, hsa-miR-2682-5p, hsa-miR-26a-5p,
hsa-miR-26b-5p, hsa-miR-296-3p, hsa-miR-29a-3p, hsa-miR-29b-3p, hsa-miR-29c-3p, hsa-miR-302a-3p, hsa-miR-302b-3p, hsa-miR-302c-3p, hsa-miR-302d-3p, hsa-miR-302e, hsa-miR-3074-5p, hsa-miR-30b-3p, hsa-miR-31-5p, hsa-miR-3135b, hsa-miR-3145-5p, hsa-miR-3147, hsa-miR-3151-3p, hsa-miR-3160-3p, hsa-miR-3178, hsa-miR-3192-3p, hsa-miR-3192-5p, hsa-miR-323b-3p, hsa-miR-326, hsa-miR-329-3p, hsa-miR-330-5p,
hsa-miR-339-5p, hsa-miR-33a-5p, hsa-miR-33b-5p, hsa-miR-34a-3p, hsa-miR-34a-5p, hsa-miR-34b-5p, hsa-miR-34c-5p, hsa-miR-3612, hsa-miR-3613-3p, hsa-miR-3617-3p, hsa-miR-362-3p, hsa-miR-3620-3p, hsa-miR-3622a-3p, hsa-miR-3622b-3p, hsa-miR-3622b-5p, hsa-miR-3652, hsa-miR-3660, hsa-miR-3680-3p, hsa-miR-3689a-3p, hsa-miR-3689b-3p, hsa-miR-3689c, hsa-miR-3691-3p, hsa-miR-3692-3p, hsa-miR-3714, hsa-miR-372-3p,
hsa-miR-373-3p, hsa-miR-377-5p, hsa-miR-383-3p, hsa-miR-383-5p, hsa-miR-3922-5p, hsa-miR-3929, hsa-miR-3938, hsa-miR-3941, hsa-miR-3942-3p, hsa-miR-3977, hsa-miR-411-5p, hsa-miR-425-3p, hsa-miR-4257, hsa-miR-4276, hsa-miR-4284, hsa-miR-4293, hsa-miR-4302, hsa-miR-4310, hsa-miR-4314, hsa-miR-4327, hsa-miR-433-3p, hsa-miR-4425, hsa-miR-4430, hsa-miR-4433a-3p, hsa-miR-4465,
hsa-miR-4478, hsa-miR-448, hsa-miR-4487, hsa-miR-4493, hsa-miR-449a, hsa-miR-449b-5p, hsa-miR-449c-5p, hsa-miR-4505, hsa-miR-450b-3p, hsa-miR-450b-5p, hsa-miR-4517, hsa-miR-4524a-3p, hsa-miR-4524b-3p, hsa-miR-4526, hsa-miR-4537, hsa-miR-455-3p, hsa-miR-4646-5p, hsa-miR-4649-3p, hsa-miR-4684-5p, hsa-miR-4707-3p, hsa-miR-4716-5p, hsa-miR-4722-5p, hsa-miR-4726-3p, hsa-miR-4728-5p, hsa-miR-4738-3p,
hsa-miR-4743-5p, hsa-miR-4755-5p, hsa-miR-4768-3p, hsa-miR-4768-5p, hsa-miR-4772-3p, hsa-miR-4772-5p, hsa-miR-4780, hsa-miR-4786-5p, hsa-miR-4787-3p, hsa-miR-485-5p, hsa-miR-490-3p, hsa-miR-5006-3p, hsa-miR-500b-3p, hsa-miR-504-3p, hsa-miR-507, hsa-miR-5088-5p, hsa-miR-5089-5p, hsa-miR-510-5p, hsa-miR-512-5p, hsa-miR-514a-5p, hsa-miR-517-5p, hsa-miR-5186, hsa-miR-518d-5p, hsa-miR-518e-5p, hsa-miR-518f-5p,
hsa-miR-519a-5p, hsa-miR-519b-5p, hsa-miR-519c-5p, hsa-miR-519d-3p, hsa-miR-520a-3p, hsa-miR-520b-3p, hsa-miR-520c-3p, hsa-miR-520c-5p, hsa-miR-520d-3p, hsa-miR-520e-3p, hsa-miR-520f-3p, hsa-miR-520g-3p, hsa-miR-520g-5p, hsa-miR-520h, hsa-miR-522-5p, hsa-miR-523-5p, hsa-miR-526a-5p, hsa-miR-544b, hsa-miR-548ae-3p, hsa-miR-548ah-3p, hsa-miR-548aj-3p, hsa-miR-548am-3p, hsa-miR-548aq-3p, hsa-miR-548j-3p, hsa-miR-548p,
hsa-miR-548x-3p, hsa-miR-556-5p, hsa-miR-557, hsa-miR-558, hsa-miR-5582-5p, hsa-miR-5583-3p, hsa-miR-5588-3p, hsa-miR-5682, hsa-miR-5684, hsa-miR-5690, hsa-miR-5692b, hsa-miR-5692c, hsa-miR-5695, hsa-miR-5787, hsa-miR-603, hsa-miR-605-3p, hsa-miR-6086, hsa-miR-6089, hsa-miR-610, hsa-miR-6126, hsa-miR-619-5p, hsa-miR-623, hsa-miR-636, hsa-miR-6499-3p, hsa-miR-6499-5p,
hsa-miR-650, hsa-miR-6501-3p, hsa-miR-6504-3p, hsa-miR-6506-5p, hsa-miR-6511a-5p, hsa-miR-6513-3p, hsa-miR-6513-5p, hsa-miR-6514-3p, hsa-miR-6516-5p, hsa-miR-665, hsa-miR-668-5p, hsa-miR-6720-3p, hsa-miR-6728-5p, hsa-miR-6733-3p, hsa-miR-6736-3p, hsa-miR-6746-5p, hsa-miR-6764-5p, hsa-miR-6765-3p, hsa-miR-6770-5p, hsa-miR-6771-5p, hsa-miR-6773-3p, hsa-miR-6778-3p, hsa-miR-6779-5p, hsa-miR-6780a-5p, hsa-miR-6780b-3p,
hsa-miR-6785-5p, hsa-miR-6787-3p, hsa-miR-6798-5p, hsa-miR-6799-5p, hsa-miR-6805-5p, hsa-miR-6808-5p, hsa-miR-6809-3p, hsa-miR-6811-3p, hsa-miR-6815-3p, hsa-miR-6817-3p, hsa-miR-6821-5p, hsa-miR-6823-5p, hsa-miR-6832-3p, hsa-miR-6832-5p, hsa-miR-6833-3p, hsa-miR-6840-3p, hsa-miR-6842-3p, hsa-miR-6846-5p, hsa-miR-6847-3p, hsa-miR-6847-5p, hsa-miR-6848-5p, hsa-miR-6849-3p, hsa-miR-6856-3p, hsa-miR-6866-3p, hsa-miR-6866-5p,
hsa-miR-6871-3p, hsa-miR-6873-3p, hsa-miR-6879-3p, hsa-miR-6883-5p, hsa-miR-6884-3p, hsa-miR-6884-5p, hsa-miR-6886-3p, hsa-miR-6890-3p, hsa-miR-6893-5p, hsa-miR-7106-5p, hsa-miR-7107-5p, hsa-miR-7110-3p, hsa-miR-7152-5p, hsa-miR-7154-5p, hsa-miR-7157-5p, hsa-miR-7160-5p, hsa-miR-7162-3p, hsa-miR-760, hsa-miR-769-3p, hsa-miR-7846-3p, hsa-miR-7851-3p, hsa-miR-7977, hsa-miR-8060, hsa-miR-8062, hsa-miR-8485,
hsa-miR-889-5p, hsa-miR-92a-3p, hsa-miR-93-5p, hsa-miR-940

microRNA set: natural killer cell lectin-like receptor binding (GO:0046703)
